Organism: Homo sapiens
Source: Enrichr library Enrichr Submissions TF-Gene Coocurrence
Set type: genes that most often occur with a transcription factor in gene lists submitted by users
Resource: http://amp.pharm.mssm.edu/Enrichr

Genes (299):
LAMC1, POLR1G, GAPDH, NHERF1, DNPEP, SH3PXD2A, LMNA, CELSR1, DLC1, SOCS3, MYADM, ARPC1B, CCN1, ACTN4, ANXA2, PSAP, ENC1, NOTCH1, ITGA6, COL1A1, PIEZO1, CAV1, ABR, MARCKSL1, MFGE8,
EPHX1, ACOT7, SDC4, TIMP3, PRG2, NRP2, FASN, IRS2, CAPN2, JUNB, LAMA5, PHLDB1, COL4A2, PER1, CAVIN1, TNC, COL6A1, PLAUR, MYC, SMIM29, CCND1, GSE1, ABCA1, LRP1, LRRFIP1,
ALCAM, TXNIP, CALD1, ZMIZ1, CD151, SLC2A1, EZR, MYOF, TRAF3, EPHA2, SORBS3, TNK2, NDRG1, PTPRF, BHLHE40, EHD1, SYNPO, DGKZ, FOSL2, LAMB1, ZFP36, PCDHB16, SEMA7A, PDPK1, ID2,
MYO1C, TNFAIP2, EGR1, SMAD3, EMP1, TGM2, SULF2, ITGA5, ACTN1, PITRM1, FSCN1, TUBB, PRNP, CTDSP2, RAP1GAP, FLNB, FANCA, NIBAN2, TUBB6, HOOK1, BCL3, SLC6A6, ITM2C, HPCAL1, MYO18A,
IFITM3, PDLIM7, MPRIP, MMP14, ITGB1, THBS1, CLU, RIN1, ANXA11, CA2, IER5, TGFBI, NCOR2, MRC2, CSF1, LGALS1, PFKFB3, BTG2, BCAR1, FOS, ITPR3, DDOST, S100A6, IGFBP4, LRIG1,
PIM3, GRN, LASP1, LDHA, ADGRG1, JUN, SERPINB8, S100A4, NR4A1, LY6E, VIM, PRKCSH, ALDOA, TIMP2, CDKN1A, SH3BGRL3, CTSD, RHOB, APP, CD44, SQSTM1, HHAT, GSN, TNS1, CEBPB,
TJP2, MYH9, PMEPA1, MVP, ANK1, TAGLN2, CAPG, DHRS3, AHNAK2, DUSP6, NAV1, TPM4, KLF6, IQSEC1, GADD45B, ZYX, TRIB1, SDC1, MICAL2, RAI14, SERPINE1, GAS7, AKAP12, PDLIM1, DUSP5,
DDR2, MT2A, CCND2, ATP2B4, SERPINH1, LPP, NFIX, TSPAN4, IGFBP5, PKN1, BASP1, AURKB, ACTB, NRP1, FGFR1, BCR, PTGS1, CD9, DPYSL2, MGLL, ITPR1, DBN1, ANXA1, DUSP1, DDIT4,
EHD2, SPARC, SGK1, LPAR1, ECE1, MRTFA, PFKP, NPPC, AXL, BAG3, RRBP1, BAIAP2, CCN2, PLEC, CSTB, GDF15, LDLR, PITPNM2, HSPB1, ID3, COTL1, ADSS1, ST3GAL1, PLXNA1, NAV2,
CTSB, CACNA1A, CRIP2, CDC42EP1, HMOX1, PMP22, SLC7A5, ITGB4, FLNA, SCARB1, MSN, FXYD5, AGRN, COL4A1, ADAM15, APOE, PLXND1, DUSP4, GPC1, FADS1, TPM1, EFHD2, FN1, PDLIM2, ENO1,
TNS3, PXDN, KRT18, HMGA1, CTTN, PALLD, MAP4K4, ITGB5, PLXNB2, CKB, CD82, NCOA3, TINAGL1, PKM, ID1, HSPG2, SERPINE2, ZFP36L1, FLNC, LTBP4, CNN2, HOOK2, TLN1, COL5A1, LGALS3BP,
LITAF, NFIC, LMO7, VEGFA, PHLDA1, TTYH3, VCL, COL18A1, PTP4A3, MLF2, IER3, AHNAK, RHOC, COL6A2, JUP, SLC16A3, LGALS3, CSRP1, TAGLN, ATP1A1, ANXA5, SPTBN1, S100A10, ARHGEF2

Set: INF2
